HK3 (Homo sapiens): relations recorded in curated interaction databases

HK3 interacts with AGPAT1 (BioGRID) [PMID 33961781]; APBB2 (IntAct) [PMID 32814053]; ATF4 (IntAct/BioGRID) [PMID 21988832]; ATN1 (IntAct) [PMID 32814053]; CCT5 (IntAct) [PMID 32814053]; CUL3 (IntAct) [PMID 21145461]; CXCL6 (BioGRID) [PMID 28514442]; DNAJC6 (BioGRID) [PMID 33961781]; DNM2 (IntAct) [PMID 32814053]; FOXB1 (IntAct/BioGRID) [PMID 25609649]; FOXI2 (IntAct/BioGRID) [PMID 25609649]; FOXL1 (IntAct/BioGRID) [PMID 25609649]; FUNDC2 (BioGRID) [PMID 33961781]; GNG8 (BioGRID) [PMID 33961781]; GRN (BIND/HPRD) [PMID 11068878]; HK1 (IntAct/BioGRID) [PMID 28514442, 33961781]; HK2 (IntAct/BioGRID) [PMID 28514442, 33961781]; HKDC1 (IntAct/BioGRID) [PMID 28514442, 33961781]; HPGDS (HPRD) [PMID 11068878]; HTT (IntAct) [PMID 32814053]; IFT56 (IntAct/BioGRID) [PMID 26186194, 28514442]; IGFBP4 (BIND/HPRD) [PMID 11068878]; INPP4A (BioGRID) [PMID 33961781]; KLK10 (BioGRID) [PMID 33961781]; KLK6 (IntAct) [PMID 32814053].
HK3 interacts with LAGE3 (BioGRID) [PMID 33961781]; LEP (BIND/HPRD) [PMID 11068878]; MEOX2 (BioGRID) [PMID 32296183]; MITF (IntAct/BioGRID) [PMID 21988832]; NPC2 (IntAct/BioGRID) [PMID 28514442, 33961781]; PPP2CB (IntAct/BioGRID) [PMID 21988832]; PRPS1 (IntAct) [PMID 32814053]; PTGDS (BIND/HPRD) [PMID 11068878]; RHBDD1 (BioGRID) [PMID 33961781]; RIGI (BioGRID) [PMID 32513696]; RNF11 (IntAct) [PMID 32814053]; S1PR1 (IntAct/BioGRID) [PMID 28514442]; SDR16C5 (BioGRID) [PMID 33961781]; SEC22C (IntAct/BioGRID) [PMID 26186194, 28514442]; TAS2R50 (BioGRID) [PMID 33961781]; TPCN2 (IntAct/BioGRID) [PMID 28514442]; WFS1 (IntAct) [PMID 32814053]; ZBTB17 (BIND/HPRD) [PMID 11068878].